# tolmetin pharmacodynamics pathway

Organism: Rattus norvegicus
Source: Rat Genome Database Pathway Ontology annotations
Evidence codes: ISO sequence orthology

The pathway of tolmetin-target interaction and of the biochemical or physiological responses to drug. Tolmetin is thought to inhibit cyclooxygenases and thus block prostaglandin synthesis. Genetic variations can cause differences in the response of the organism to the drug.

Genes annotated directly: ISO from SMPDB (27):
Akr1c3, Alox12, Alox12b, Alox15, Alox15b, Alox5, Cbr1, Cyp2b3, Cyp2c79, Cyp2e1, Cyp2j4, Cyp2u1, Cyp4f18, Cyp4f6, Ephx2, Ggt1, Gpx1, Lta4h, Ltc4s, Pla2g4b, Prxl2b, Ptgds, Ptges, Ptgis, Ptgs1,
Ptgs2, Tbxas1

Identifier: PW:0001750
Parent terms: is a tolmetin drug pathway
